Curated Gene Ontology annotations of one organism
Evidence codes: ISS sequence or structural similarity; NAS non-traceable author statement

plasma membrane (cellular component, GO:0005886)
- pimA (Phosphatidyl-myo-inositol mannosyltransferase): located in, ISS

phosphatidylinositol alpha-mannosyltransferase activity (molecular function, GO:0043750)
- pimA: enables, NAS PMID:4295288

Organism: Propionibacterium freudenreichii subsp. shermanii CIRM-BIA1
